mannose-6-phosphate isomerase activity
Dictyostelium discoideum, Gene Ontology annotations

Catalysis of the reaction: D-mannose 6-phosphate = D-fructose 6-phosphate.

Identifier: GO:0004476
Parent terms: is a intramolecular oxidoreductase activity, interconverting aldoses and ketoses
Aspect: molecular function
Evidence codes: IBA biological aspect of ancestor; IEA electronic annotation; ISS sequence or structural similarity

Genes annotated directly (1):
- mpi (mannose-6-phosphate isomerase): enables, IEA; ISS; IBA
